PMC9270285-10557 2021 7186 MOESM9 ESM.xlsx-Sheet1-Target Of HF-DM DMPK
Homo sapiens, Enrichr library Rummagene kinases

Study: PMC9270285
Set type: gene sets mined from supplementary tables of open-access papers
Resource: https://rummagene.com/

Genes (236):
ABCB8, SMN1, SLC2A9, SLC4A11, PNPLA2, ENDOU, HSPG2, GP1BA, URAD, S100A13, EEF1D, HMGB2, SERPINA1, PHACTR1, TMED10, WNT7B, CTSV, METTL3, CELA2A, APOB, CTAGE15, ZNF365, SCN5A, UGDH, CTAGE4,
FLVCR1, CTAGE8, ECM1, ITGA2B, SPARC, ITGA2, AFP, LAMB3, SLC39A2, SCN9A, THRSP, BSG, G6PC2, LRP5, TNNC1, TNFRSF19, TM6SF2, MOCOS, DBP, LIPG, ABHD5, APP, LCN2, GC, HBG1,
FOXA2, SLC4A5, FCGRT, TGFBI, PDF, VEGFB, DIAPH1, WNT9A, S100A9, CES1, MOK, MBTPS2, IL6, VEGFA, TAOK2, ADIPOQ, SLC66A3, WNT10B, HAVCR1, SCN3A, NRP1, FURIN, ANGPTL3, EIF2AK1, FIBCD1,
S100A4, SLC22A8, BRD1, FUCA1, S100A7A, SEMA3A, SLC2A2, CLIC1, TNNI3, FOXA3, SLC4A1, POLR3H, TRIM16L, APOA5, ADM, SCN10A, WNT1, SCD, ABCC6, ANGPTL4, DYRK1B, GPAM, SLC2A4, S100B, CAT,
WNT2B, CELA2B, RPS15, SLC22A6, BTBD17, ABCG2, MPO, CTSL, XDH, HBE1, ANG, ITGB3, TRIM16, OTOA, DCBLD2, S100A7, ESAM, CNP, WNT8A, NETO2, PLIN5, LIPC, CSPG4, PLXNA2, FPR1,
S100A8, NETO1, SEMA3D, MIMS2, ABO, HGF, MUC16, FMR1, LIPE, AGER, LIPA, APOA1, CIDEC, AMBP, CTAGE9, S100A7P3, ITGA3, RHD, CES1P1, ITGB1, WNT3, ALB, TFAP2B, WNT7A, CTAGE6,
CTAGE1, USF1, CDC42, FOLH1, POSTN, AFM, PTPRC, PGF, SLC4A10, RHCE, GDF15, FOXA1, PNPLA1, SEPTIN2, KCNA4, PXN, EPO, STARD3, PTBP3, CLCA2, SLC4A7, PNLIPRP1, B2M, RNH1, GAS6,
TNFRSF1A, EFEMP1, ACE2, LPL, GOT1, LSS, LGALS4, BECN1, PNLIPRP2, HBG2, NEDD4L, SMN2, PNPLA3, NPPB, NRP2, WNT9B, FDFT1, SLC47A2, SLC47A1, SLC17A3, WNT3A, LGALS3BP, PLXNA1, RORA, LGALS8,
MERTK, EPB42, WNT5A, PURB, FOLH1B, CIDEA, MAEA, SLC4A9, PNPLA8, GPT2, UMOD, LCAT, SLC22A2, CLCN5, MSLN, CLCA4, UACA, HNF1A, PLXNA4, HMGB1, PLXNA3, APOE, GADD45A, ABL1, S100A14,
MIA2, SREBF1, MME, SLC22A12, PRPS1, VDR, CRP, WNT10A, LGALS3, DGAT2, FGB
